Organism: Mus musculus
Source: TFLink, small- and large-scale evidence (part 2 of 2)

Targets, continued:
Mroh7, Mrpl1, Mrpl11, Mrpl12, Mrpl13, Mrpl18, Mrpl2, Mrpl20, Mrpl21, Mrpl22, Mrpl27, Mrpl3, Mrpl30, Mrpl32, Mrpl34, Mrpl39, Mrpl4, Mrpl40, Mrpl42, Mrpl44, Mrpl45, Mrpl49, Mrpl51, Mrpl52, Mrpl58,
Mrps10, Mrps14, Mrps15, Mrps16, Mrps17, Mrps18a, Mrps18b, Mrps18c, Mrps2, Mrps21, Mrps22, Mrps23, Mrps25, Mrps31, Mrps33, Mrps5, Mrps7, Mrrf, Mrs2, Mrto4, Msh2, Msh3, Msl3l2, Msmo1, Msrb2,
Mt1, Mt2, Mta3, Mtbp, Mtch2, Mtcp1, Mterf2, Mterf4, Mtf2, Mtfmt, Mtg1, Mtg2, Mthfd1, Mthfd1l, Mthfd2l, Mthfr, Mthfsd, Mtif2, Mtln, Mtmr10, Mtmr12, Mtmr2, Mtmr7, Mtmr9, Mtnr1a,
Mtor, Mtpap, Mtpn, Mtr, Mtres1, Mtrr, Mtss1, Mturn, Mtus1, Mtx1, Mtx3, Mul1, Mutyh, Mvk, Mxd3, Mxi1, Mybbp1a, Mycbp, Mycl, Myef2, Myg1, Myh11, Myl12a, Myl6, Myl6b,
Mylip, Mylk, Mymx, Myo1b, Myo1c, Myo1d, Myo5a, Myo5c, Myo6, Mypop, Myrf, Mysm1, Myzap, Mzf1, Mzt2, N4bp1, Naa10, Naa11, Naa12, Naa15, Naa16, Naa25, Naa35, Naa38, Naa40,
Naa50, Naa60, Nabp1, Nabp2, Nacad, Nae1, Naf1, Nagk, Nanos1, Nanp, Napa, Napb, Napepld, Narf, Nars1, Nars2, Nasp, Nat10, Nat8f4, Natd1, Nav1, Nav2, Naxe, Nbas, Nbea,
Nbeal1, Nbeal2, Nbn, Ncam1, Ncan, Ncapd2, Ncapg2, Ncaph, Ncbp2, Ncbp2as2, Ncbp3, Ncdn, Ncf2, Nck1, Nckap1, Ncoa4, Ncoa5, Ndc80, Ndel1, Ndfip1, Ndnf, Ndor1, Ndrg1, Ndrg3, Ndufa1,
Ndufa10, Ndufa11, Ndufa12, Ndufa13, Ndufa2, Ndufa7, Ndufab1, Ndufaf1, Ndufaf3, Ndufaf4, Ndufaf5, Ndufaf7, Ndufb10, Ndufb2, Ndufb5, Ndufb6, Ndufb9, Ndufc1, Ndufc2, Ndufs2, Ndufs4, Ndufs7, Ndufv1, Ndufv3, Necap1,
Nedd4, Nedd8, Negr1, Nek1, Nek11, Nek2, Nek9, Nemf, Nemp2, Net1, Neu3, Neurl1a, Neurl2, Neurl4, Nf2, Nfasc, Nfat5, Nfatc2ip, Nfe2l1, Nfia, Nfic, Nfix, Nfkb1, Nfkb2, Nfkbid,
Nfkbil1, Nfkbiz, Nfrkb, Nfs1, Nfu1, Nfx1, Nfya, Nfyb, Nfyc, Ngrn, Nhlrc1, Nhp2, Niban1, Niban2, Nif3l1, Ninl, Nip7, Nipa2, Nipal3, Nipbl, Nipsnap1, Nipsnap2, Nit1, Nkain2, Nkap,
Nkiras1, Nkiras2, Nle1, Nln, Nmbr, Nme1, Nme3, Nme4, Nme7, Nmnat1, Nmnat3, Nmrk1, Nmt1, Nmt2, Noazfp, Nob1, Noc2l, Noc3l, Noc4l, Noct, Nol10, Nol11, Nol12, Nol4, Nol6,
Nol7, Nol8, Nol9, Nolc1, Nom1, Nop10, Nop14, Nop53, Nop58, Nop9, Notch4, Nova1, Noxo1, Npat, Npc1, Npcd, Npdc1, Npepps, Npffr2, Nphp1, Nphp3, Npl, Nploc4, Npm1, Npm3,
Nppb, Nppc, Nprl2, Nprl3, Npy2r, Nqo1, Nqo2, Nr1d2, Nr1h3, Nr2c2, Nr2c2ap, Nr2f6, Nr4a3, Nrbf2, Nrdc, Nrde2, Nrf1, Nrg1, Nrm, Nrtn, Nrxn1, Nsa2, Nsd3, Nsdhl, Nsf,
Nsfl1c, Nsl1, Nsmce1, Nsmce3, Nsmce4a, Nsrp1, Nsun2, Nsun3, Nsun6, Nt5c1a, Nt5c3, Nt5c3b, Nt5dc1, Nt5dc3, Ntan1, Ntmt1, Ntpcr, Ntrk2, Nub1, Nubp1, Nubp2, Nubpl, Nucb2, Nucleolin, Nudc,
Nudcd2, Nudt1, Nudt13, Nudt2, Nudt3, Nudt5, Nudt6, Nudt9, Nuf2, Nufip1, Nup107, Nup133, Nup153, Nup155, Nup188, Nup205, Nup210, Nup214, Nup42, Nup50, Nup54, Nup93, Nupr1, Nus1, Nutf2,
Nvl, Nxf1, Nxf2, Nxt1, Oard1, Oas1b, Oasl1, Oat, Oaz1, Obi1, Ociad2, Ocln, Odad1, Odad3, Odad4, Odc1, Odf2, Odf2l, Odr4, Oga, Ogdh, Ogdhl, Ogg1, Ogt, Olfml2a,
Oma1, Opa1, Opa3, Oplah, Or10ak16, Or11m3, Or2t45, Or52n4, Orai3, Orc3, Orc5, Orc6, Ormdl1, Ormdl3, Osbpl10, Osbpl5, Osbpl9, Oscp1, Osgep, Ost4, Ostf1, Otub1, Otud4, Otud5, Otud6b,
Otulin, Oxa1l, Oxct1, Oxct2b, Oxld1, Oxnad1, Oxsr1, P2rx4, P3h2, P4ha1, P4hb, Pa2g4, Pabir1, Pabpc1, Pabpc1l, Pabpc4, Pacrgl, Pacs2, Pacsin1, Pacsin2, Pacsin3, Pafah1b1, Pafah2, Paics, Paip2,
Paip2b, Pak4, Pakap, Palb2, Pam16, Papola, Papolg, Papss1, Paqr3, Paqr6, Pard6a, Parg, Park7, Parn, Parp11, Parp2, Parp4, Parp6, Pars2, Parvg, Pate2, Patz1, Pawr, Pax5, Paxip1,
Pbrm1, Pbx3, Pbx4, Pcbp1, Pcbp2, Pcbp3, Pccb, Pcdh1, Pcdhac1, Pcgf1, Pcgf5, Pcgf6, Pcid2, Pcif1, Pclo, Pcm1, Pcmtd1, Pcmtd2, Pcnp, Pcnx2, Pcnx3, Pcsk4, Pcx, Pcyox1l, Pcyt2,
Pdap1, Pdcd10, Pdcd11, Pdcd2, Pdcd6ip, Pdcd7, Pde11a, Pde4a, Pde4d, Pde4dip, Pde6d, Pde8a, Pde8b, Pdf, Pdgfc, Pdhb, Pdia3, Pdia4, Pdia5, Pdia6, Pdik1l, Pdk1, Pdk4, Pdlim2, Pdp1,
Pdpn, Pdpr, Pdrg1, Pds5b, Pdxk, Peds1, Peg3, Pelo, Pelp1, Pemt, Pepd, Per1, Pet100, Pet117, Pex1, Pex11g, Pex13, Pex14, Pex16, Pex6, Pfas, Pfdn2, Pfdn5, Pfdn6, Pfkfb1,
Pfkfb4, Pfn1, Pfn2, Pgam1, Pgam5, Pgap1, Pgap3, Pgap4, Pgap6, Pgbd1, Pgghg, Pggt1b, Pgk1, Pgm5, Pgp, Pgpep1, Pgrmc2, Pgs1, Phactr4, Phax, Phb1, Phb2, Phc2, Phc3, Phf10,
Phf12, Phf19, Phf20, Phf21a, Phf21b, Phf3, Phf5a, Phf7, Phf8, Phip, Phkb, Phlda3, Phospho1, Phospho2, Phrf1, Phtf1, Phyh, Pianp, Pias1, Pias4, Pibf1, Pick1, Pidd1, Piezo1, Pigc,
Pigh, Pigm, Pign, Pigo, Pigp, Pigq, Pigu, Pih1d1, Pih1d2, Pik3c2a, Pik3ca, Pik3ip1, Pik3r2, Pik3r3, Pik3r4, Pim3, Pimreg, Pin1, Pink1, Pinlyp, Pinx1, Pip4k2b, Pip4k2c, Pip4p1, Pisd,
Pithd1, Pitpnb, Pitpnm1, Pitrm1, Pitx3, Pkd2l2, Pkdcc, Pkig, Pkmyt1, Pkp2, Pkp4, Pla2g12a, Pla2g2c, Pla2g5, Pla2g6, Pla2r1, Plaa, Plaat3, Plag1, Plau, Plcb1, Plcb3, Plcb4, Plch1, Pld3,
Plec, Plek2, Plekhb2, Plekhg2, Plekhj1, Plekhm1, Plekhm3, Plin2, Plin3, Plk1, Plk2, Plod3, Plpbp, Plpp1, Plpp5, Plpp6, Plscr3, Plxnb1, Pm20d2, Pmm2, Pmpca, Pmpcb, Pms1, Pms2, Pnck,
Pnisr, Pnkd, Pnkp, Pnldc1, Pnma1, Pnma8a, Pnmt, Pno1, Pnp, Pnpla2, Pnpla8, Pnpo, Pnpt1, Pnrc1, Pnrc2, Podn, Pofut2, Pola1, Pola2, Polb, Pold1, Pold3, Poldip2, Pole3, Pole4,
Polg, Polg2, Poli, Polk, Poll, Poln, Polr1a, Polr1b, Polr1c, Polr1g, Polr1h, Polr1has, Polr2c, Polr2d, Polr2f, Polr2h, Polr2i, Polr2j, Polr2k, Polr2l, Polr2m, Polr3a, Polr3b, Polr3c, Polr3d,
Polr3e, Polr3f, Polr3gl, Polr3h, Polr3k, Polrmt, Pom121, Pomgnt1, Pomp, Pomt1, Pomt2, Pop4, Pop5, Pop7, Por, Pou2f1, Pou3f1, Ppa2, Ppan, Ppard, Ppargc1b, Ppat, Ppcdc, Ppcs, Ppdpf,
Ppfia3, Pphln1, Ppia, Ppid, Ppif, Ppig, Ppih, Ppil1, Ppil2, Ppil3, Ppil4, Ppip5k1, Ppm1a, Ppm1d, Ppm1f, Ppm1h, Ppm1l, Ppme1, Ppp1cb, Ppp1r10, Ppp1r11, Ppp1r12a, Ppp1r12b, Ppp1r13l, Ppp1r15b,
Ppp1r16a, Ppp1r35, Ppp1r36, Ppp1r36dn, Ppp1r37, Ppp1r3c, Ppp1r3d, Ppp1r9a, Ppp2cb, Ppp2r1a, Ppp2r2a, Ppp2r3d, Ppp2r5d, Ppp3ca, Ppp3cc, Ppp4c, Ppp4r1, Ppp4r3a, Ppp6r3, Pprc1, Ppt1, Pradc1, Praf2, Prc1, Prcd,
Prdm1, Prdm10, Prdm16, Prdm2, Prdm4, Prdm5, Prdx1, Prdx5, Prelid1, Prelid2, Prelid3a, Prelid3b, Prepl, Prex1, Prim1, Prim2, Primpol, Prkab1, Prkaca, Prkar1b, Prkar2a, Prkcq, Prkcsh, Prkd3, Prm2,
Prmt2, Prmt3, Prmt5, Prmt7, Prmt9, Prn, Prnp, Proser2, Prpf18, Prpf19, Prpf3, Prpf31, Prpf38b, Prpf39, Prpf4, Prpf6, Prpf8, Prps1l3, Prr11, Prr14l, Prr15l, Prr19, Prr23a1, Prr23a2, Prrc1,
Prrc2a, Prrt4, Prss38, Prss44, Prss45, Prss50, Prune2, Prx, Prxl2a, Psap, Psen1, Psenen, Psip1, Pskh1, Psma2, Psma4, Psma6, Psmb1, Psmb2, Psmb3, Psmc1, Psmc2, Psmc4, Psmc5, Psmd1,
Psmd12, Psmd13, Psmd2, Psmd3, Psmd4, Psmd6, Psmd7, Psmd8, Psmd9, Psme3, Psmf1, Psmg1, Psmg3, Pspc1, Psph, Psrc1, Pstk, Ptbp1, Ptcd1, Ptcd3, Pten, Ptf1a, Ptges, Ptges3, Ptges3l,
Ptk2, Ptk2b, Ptma, Ptov1, Ptp4a1, Ptp4a2, Ptpa, Ptpn11, Ptpn21, Ptpn23, Ptpn3, Ptpn4, Ptpru, Ptrh1, Ptrh2, Puf60, Pum2, Purb, Pus10, Pus7, Pus7l, Pwp1, Pxdn, Pxk, Pycr1,
Pygo2, Pyroxd1, Qdpr, Qpctl, Qrich1, Qsox2, Qtgal, Qtrt1, R3hdm1, Rab11a, Rab11b, Rab11fip2, Rab11fip3, Rab12, Rab13, Rab18, Rab1a, Rab1b, Rab23, Rab24, Rab27a, Rab2b, Rab30, Rab33b, Rab36,
Rab39a, Rab3a, Rab3c, Rab3gap1, Rab3gap2, Rab40c, Rab5b, Rab5c, Rab5if, Rab6a, Rab7, Rab8a, Rab8b, Rabep1, Rabepk, Rabgap1, Rabgap1l, Rabgef1, Rabggta, Rabggtb, Rabif, Rabl2, Rack1, Rad1, Rad17,
Rad18, Rad23a, Rad50, Rad51ap2, Rad51c, Rad51d, Rad54b, Rad54l2, Rad9a, Rae1, Raf1, Rala, Ralgapa1, Ramac, Ramp2, Ranbp1, Ranbp10, Ranbp17, Ranbp2, Ranbp6, Rangap1, Rap1b, Rap1gap, Rapgef1, Raph1,
Rarg, Rars2, Rasa1, Rasa2, Rasa4, Rasal2, Rasgrp2, Rasl10b, Rasl2-9, Rassf3, Rassf4, Raver2, Rb1cc1, Rbak, Rbbp5, Rbbp8, Rbbp8nl, Rbbp9, Rbck1, Rbis, Rbks, Rbm12b2, Rbm15, Rbm17, Rbm18,
Rbm22, Rbm25, Rbm26, Rbm33, Rbm34, Rbm38, Rbm39, Rbm4, Rbm42, Rbm47, Rbm48, Rbm7, Rbmxl1, Rbmxl2, Rbpj, Rbpms, Rbsn, Rcc1, Rcc1l, Rcc2, Rccd1, Rce1, Rcor1, Rcor2, Rdh10,
Rdh14, Recql5, Reep6, Relch, Renbp, Reps1, Rer1, Rerg, Rest, Retreg1, Retreg2, Retreg3, Rev1, Rex1bd, Rexo4, Rfc1, Rfc4, Rfc5, Rfesd, Rfk, Rft1, Rfwd3, Rfx1, Rfx2, Rfx3,
Rgcc, Rgl1, Rgl2, Rgs16, Rgs2, Rgs20, Rgs3, Rgs6, Rhbdd1, Rhbdd2, Rhbdd3, Rhbdl1, Rhcg, Rheb, Rhebl1, Rhob, Rhof, Rhot1, Rhpn1, Ric3, Ric8a, Rimklb, Rin1, Ring1, Rint1,
Riok2, Riok3, Ripk4, Ripply3, Rita1, Rlf, Rmdn3, Rmi1, Rmnd1, Rmnd5a, Rmnd5b, Rnaseh2b, Rnasek, Rnasel, Rnd1, Rnd3, Rnf111, Rnf113a1, Rnf113a2, Rnf115, Rnf123, Rnf126, Rnf135, Rnf139, Rnf14,
Rnf141, Rnf145, Rnf149, Rnf150, Rnf157, Rnf166, Rnf167, Rnf17, Rnf182, Rnf185, Rnf187, Rnf19a, Rnf19b, Rnf20, Rnf207, Rnf212, Rnf215, Rnf216, Rnf217, Rnf220, Rnf25, Rnf26, Rnf32, Rnf34, Rnf38,
Rnf41, Rnf43, Rnf44, Rnf5, Rnf7, Rnf7l, Rnft1, Rngtt, Rnpep, Rnpepl1, Ro60, Rock2, Rogdi, Romo1, Rpa1, Rpf1, Rpf2, Rpgrip1l, Rph3a, Rpia, Rpl10, Rpl10a, Rpl10l, Rpl12, Rpl13,
Rpl14, Rpl15, Rpl18, Rpl18a, Rpl19, Rpl21, Rpl22, Rpl22l1, Rpl23, Rpl23a, Rpl26, Rpl27, Rpl28, Rpl3, Rpl30, Rpl31, Rpl34, Rpl35, Rpl35a, Rpl36, Rpl37, Rpl37a, Rpl4, Rpl41, Rpl5,
Rpl6, Rpl7, Rpl7a, Rpl7l1, Rpl9, Rplp0, Rplp1, Rplp2, Rpn2, Rpp14, Rpp38, Rprd2, Rps10, Rps11, Rps12, Rps13, Rps14, Rps15a, Rps18, Rps19, Rps19bp1, Rps20, Rps21, Rps23rg1, Rps25,
Rps26, Rps27, Rps27a, Rps27l, Rps28, Rps3a1, Rps5, Rps6, Rps6ka2, Rps6kb1, Rps6kb2, Rps7, Rps8, Rps9, Rptor, Rpusd2, Rpusd4, Rragb, Rragc, Rrbp1, Rrm1, Rrm2, Rrn3, Rrp1, Rrp12,
Rrp15, Rrp1b, Rrp36, Rrp7a, Rrs1, Rsad1, Rsbn1, Rsl1d1, Rsl24d1, Rsph1, Rsrc2, Rsrp1, Rtca, Rtel1, Rtf2, Rtn4, Rtraf, Rubcn, Rufy2, Rufy3, Rundc1, Rusc1, Ruvbl2, Rwdd1, Rwdd4a,
Ryr2, S100pbp, S1pr2, Sack1f, Sacm1l, Sacs, Safb, Safb2, Samhd1, Sanbr, Sap25, Sap30, Sap30bp, Sar1a, Sar1b, Saraf, Sart3, Sass6, Satb2, Sav1, Saxo2, Sbds, Sbf1, Sbno1, Sc5d,
Scaf1, Scaf11, Scaf8, Scamp2, Scamp3, Scamp4, Scamp5, Scap, Scarb1, Scfd1, Scfd2, Scg3, Scg5, Schip1, Sclt1, Scml4, Scn9a, Scnn1g, Sco1, Scp2, Scpep1, Scrib, Scrn3, Scyl2, Sdad1,
Sdc1, Sdc3, Sdcbp, Sdccag8, Sde2, Sdf2, Sdf4, Sdha, Sdhaf4, Sdhb, Sdhd, Sec11a, Sec13, Sec22b, Sec23b, Sec24a, Sec24c, Sec24d, Sec31a, Sec61a1, Sec61a2, Sec61g, Secisbp2, Sel1l, Selenof,
Selenoh, Selenok, Selenom, Selenop, Selenos, Selenot, Selenow, Sema3f, Sema4a, Sema4b, Sema6a, Sema6b, Senp3, Senp5, Sephs1, Sephs2, Sepsecs, Septin2, Septin8, Septin9, Serac1, Serf2, Serinc1, Serinc3, Serinc4,
Serpinb6a, Serpinb6c, Serpini1, Sertad1, Sertad2, Sesn1, Set, Setd1a, Setd5, Setmar, Sez6l2, Sf1, Sf3a1, Sf3a3, Sf3b1, Sf3b6, Sfmbt2, Sfpq, Sfrp2, Sfrp4, Sfswap, Sfxn2, Sgf29, Sgip1, Sgk3,
Sgms1, Sgo2, Sgsh, Sgsm2, Sgsm3, Sgta, Sgtb, Sh2b1, Sh2d5, Sh3bgrl2, Sh3bgrl3, Sh3bp2, Sh3bp5l, Sh3gl1, Sh3pxd2a, Sh3pxd2b, Sh3yl1, Shank2, Shank3, Shb, Shc1, Shc4, Shcbp1l, Shisa7, Shld2,
Shmt1, Shpk, Shq1, Shroom1, Shroom3, Siah1a, Siah1b, Sigirr, Siglec15, Sigmar1, Sik1, Sik2, Sik3, Sike1, Sil1, Sinhcaf, Sipa1l1, Sir2l1, Siral2, Sirt1, Sirt3, Sirt4, Six1, Ska1, Skap2,
Skic8, Slain2, Slbp, Slc10a3, Slc10a7, Slc12a6, Slc12a8, Slc16a1, Slc16a13, Slc16a6, Slc17a9, Slc19a2, Slc1a4, Slc20a1, Slc22a23, Slc22a5, Slc23a4, Slc25a11, Slc25a12, Slc25a19, Slc25a27, Slc25a28, Slc25a3, Slc25a32, Slc25a36,
Slc25a38, Slc25a39, Slc25a40, Slc25a42, Slc25a46, Slc25a51, Slc26a11, Slc26a6, Slc27a3, Slc27a4, Slc29a4, Slc2a1, Slc2a13, Slc30a5, Slc30a6, Slc30a9, Slc31a2, Slc33a1, Slc35a1, Slc35b4, Slc35d1, Slc35e1, Slc35e3, Slc35f5, Slc35g1,
Slc37a1, Slc38a3, Slc38a6, Slc39a11, Slc39a13, Slc39a3, Slc39a6, Slc39a9, Slc41a1, Slc44a2, Slc45a4, Slc49a4, Slc5a6, Slc60a2a, Slc66a2, Slc68a1, Slc68a2, Slc6a15, Slc6a16, Slc6a20a, Slc6a6, Slc71a2, Slc72a1, Slc7a1, Slc7a5,
Slc7a6, Slc7a6os, Slc7a7, Slc9a1, Slc9a5, Slc9a7, Slc9a8, Slc9b2, Slco3a1, Slf1, Slf2, Slirp, Slitrk5, Slk, Slx1b, Slx4, Slx9, Smad1, Smad2, Smad3, Smap2, Smarcad1, Smarcb1, Smarcc1, Smarcc2,
Smarcd2, Smarce1, Smc3, Smc4, Smc5, Smc6, Smdt1, Smg1, Smg6, Smg7, Smg8, Smg9, Smim11, Smim14, Smim19, Smim30, Smim45, Smim5, Smim7, Smim8, Smndc1, Smpd3, Smpd4, Smpdl3b, Smu1,
Smurf1, Smyd3, Smyd4, Smyd5, Snai2, Snap91, Snapc4, Snapc5, Snca, Sncb, Snf8, Snhg16, Snip1, Snn, Snrnp200, Snrnp40, Snrnp48, Snrpa, Snrpa1, Snrpc, Snrpd1, Snrpd2, Snrpd3, Snrpe, Snrpg,
Snrpn, Sntb2, Sntg1, Snu13, Snupn, Snurf, Snw1, Snx1, Snx11, Snx12, Snx14, Snx15, Snx16, Snx17, Snx18, Snx30, Snx5, Snx8, Socs2, Socs4, Sod2, Son, Sorbs2, Sorcs2, Sorl1,
Sos1, Sowaha, Sox12, Sox21, Sp1, Sp3, Spaca3, Spaca9, Spag5, Spast, Spata13, Spata17, Spata2, Spata33, Spata6, Spata6l, Spats1, Spcs3, Spdl1, Spdya, Spdye4b, Specc1l, Spef1l, Spef2, Spg11,
Spg21, Spg7, Sphk2, Spice1, Spire2, Spmap2l, Spmip7, Spns1, Spns2, Spo11, Spop, Spout1, Sppl2b, Sppl3, Spred1, Spred2, Spry1, Spryd3, Spryd4, Spsb1, Spsb3, Spsb4, Sptbn1, Sptbn4, Sptlc1,
Spty2d1, Sra1, Src, Srcap, Srcin1, Srd5a1, Srek1ip1, Srfbp1, Srgap2, Srgap3, Srl, Srp14, Srp19, Srp68, Srp72, Srpk1, Srpk2, Srr, Srrd, Srrm3, Srsf1, Srsf10, Srsf11, Srsf2, Srsf3,
Srsf4, Srsf5, Srsf7, Srsf9, Ss18, Ssbp1, Ssbp2, Ssbp3, Ssc4d, Ssh1, Ssmem1, Ssna1, Ssr1, Ssr3, Ssrp1, Ssu72, St13, St3gal4, St6gal1, St6galnac4, St7, St8sia1, St8sia4, Stag1, Stag3,
Stam, Stam2, Stard3, Stard5, Stard6, Stat3, Stc2, Stil, Stk11, Stk11ip, Stk16, Stk3, Stk31, Stk32c, Stk33, Stk35, Stk36, Stk38, Stmn1, Stn1, Stoml1, Stoml2, Ston1, Stpg1, Stpg2,
Stpg4, Stradb, Strip2, Stt3a, Stt3b, Stum, Stx16, Stx5a, Stx7, Stx8, Stxbp5l, Styx, Styxl1, Sucla2, Suco, Suds3, Sugp1, Sugp2, Sugt1, Sulf1, Sumf1, Sumf2, Sumo1, Sumo3, Supt16,
Supt4a, Supt6, Surf1, Surf2, Susd4, Susd6, Svop, Swap70, Swi5, Syce1, Sycp2l, Sycp3, Syde1, Sympk, Syn1, Syn3, Syne3, Syne4, Syngr4, Synj2bp, Synm, Synpo, Synpo2, Synrg, Syp,
Syt14, Syt5, Syt7, Syvn1, T, Tab1, Tab2, Tacc1, Tacc3, Tada2a, Taf10, Taf11, Taf12, Taf15, Taf1a, Taf1b, Taf4b, Taf5, Taf5l, Taf6l, Taf7, Taf9, Tal2, Tanc1, Tango2,
Tank, Taok1, Taok2, Taok3, Tap1, Tapbp, Tarbp1, Tardbp, Tars1, Tas1r1, Tasor, Tasor2, Tasp1, Tatdn1, Tatdn2, Tatdn3, Tax1bp1, Tax1bp3, Taz, Tbc1d13, Tbc1d15, Tbc1d17, Tbc1d19, Tbc1d22a, Tbc1d23,
Tbc1d32, Tbc1d5, Tbc1d7, Tbcc, Tbcd, Tbcel, Tbck, Tbk1, Tbkbp1, Tbl2, Tbl3, Tbp, Tbrg1, Tbrg4, Tbx20, Tbx4, Tcam1, Tcea1, Tceanc2, Tcerg1, Tcf25, Tcf4, Tcf7l2, Tcp1, Tcp11,
Tcp11l1, Tcp11l2, Tctn1, Tdh, Tdrd12, Tdrd3, Tdrp, Tead2, Tecpr2, Tefm, Tekt3, Tektl1, Tenm3, Tenm4, Tent2, Tent4a, Tent4b, Tent5d, Tep1, Tesmin, Tex10, Tex12, Tex14, Tex19.1, Tex26,
Tex30, Tex52, Tex9, Tfam, Tfap2c, Tfap4, Tfb1m, Tfb2m, Tfcp2, Tfcp2l1, Tfe3, Tfip11, Tfpt, Tfrc, Tgfb1, Tgfb3, Tgfbrap1, Tgif2, Tgoln1, Tgs1, Thap2, Thap3, Thap4, Thap7, Thbs3,
Them7, Themis2, Thnsl2, Thoc1, Thoc2l, Thoc3, Thop1, Thrap3, Thsd7a, Thumpd1, Thumpd3, Thyn1, Tia1, Ticrr, Tigar, Tigd5, Timcc, Timeless, Timm10, Timm13, Timm21, Timm22, Timm23, Timm29, Timm44,
Timm8b, Timmdc1, Tinf2, Tipin, Tlcd1, Tle1, Tle2, Tle6, Tln1, Tm6sf1, Tm7sf2, Tm9sf3, Tm9sf4, Tma16, Tma7, Tmbim1, Tmc8, Tmcc1, Tmcc2, Tmcc3, Tmco1, Tmed10, Tmed2, Tmed3, Tmed4,
Tmed5, Tmed7, Tmed9, Tmem101, Tmem102, Tmem106b, Tmem107, Tmem11, Tmem116, Tmem117, Tmem121, Tmem126b, Tmem128, Tmem129, Tmem131l, Tmem132a, Tmem132b, Tmem135, Tmem140, Tmem143, Tmem147, Tmem14c, Tmem150c, Tmem161a, Tmem161b,
Tmem164, Tmem165, Tmem167b, Tmem168, Tmem175, Tmem179, Tmem179b, Tmem183a, Tmem184c, Tmem185b, Tmem19, Tmem191, Tmem198, Tmem201, Tmem203, Tmem208, Tmem209, Tmem214, Tmem216, Tmem222, Tmem223, Tmem229a, Tmem230, Tmem234, Tmem240,
Tmem242, Tmem248, Tmem260, Tmem266, Tmem270, Tmem39a, Tmem41a, Tmem41b, Tmem43, Tmem50a, Tmem52, Tmem54, Tmem59, Tmem64, Tmem67, Tmem68, Tmem69, Tmem80, Tmem9, Tmem94, Tmem97, Tmem98, Tmprss12, Tmprss13, Tmprss9,
Tmtc1, Tmub2, Tmx2, Tmx4, Tnfaip1, Tnfaip8, Tnfrsf22, Tnfrsf9, Tnfsf9, Tnik, Tnip1, Tnks, Tnks2, Tnni1, Tnpo1, Tnpo3, Tns4, Toe1, Togaram1, Tollip, Tom1l2, Tomm20, Tomm22, Tomm40, Tomm5,
Tomm6, Tomm7, Top3b, Top6bl, Topbp1, Topors, Tor1aip1, Tor1aip2, Tor1b, Tor2a, Tox4, Tpcn1, Tpd52l1, Tph2, Tpm1, Tpm3, Tpm4, Tpmt, Tpp1, Tpp2, Tppp3, Tpr, Tpra1, Tpst1, Tpst2,
Tpt1, Tra2a, Tra2b, Traf4, Traip, Trak2, Tram1, Trank1, Trap1, Trappc1, Trappc10, Trappc11, Trappc2l, Trappc3, Trappc4, Trappc6a, Trappc6b, Trdmt1, Trex1, Triap1, Trim13, Trim2, Trim24, Trim25, Trim28,
Trim32, Trim34a, Trim35, Trim37, Trim41, Trim44, Trim46, Trim50, Trim59, Trim68, Trim7, Trip10, Trip13, Trip4, Trir, Trit1, Trmo, Trmt1, Trmt10b, Trmt10c, Trmt11, Trmt112, Trmt13, Trmt2a, Trmt44,
Trmt5, Trmt61a, Trnp1, Trnt1, Troap, Trp53, Trp53bp1, Trp53inp1, Trp53inp2, Trp53rka, Trp53rkb, Trpc4ap, Trpm1, Trpm5, Trpm7, Trpm8, Trpv4, Trub1, Trub2, Tsacc, Tsc1, Tsc22d1, Tsc22d4, Tsen15, Tsen54,
Tsfm, Tsg101, Tshr, Tsku, Tsn, Tsnax, Tsnaxip1, Tspan1, Tspan4, Tspan5, Tspoap1, Tspyl2, Tspyl4, Tspyl5, Tsr1, Tssc4, Tssk3, Tssk6, Tstd2, Ttbk2, Ttc1, Ttc14, Ttc16, Ttc21a, Ttc21b,
Ttc28, Ttc29, Ttc3, Ttc33, Ttc34, Ttc39b, Ttc39c, Ttc39d, Ttc4, Ttc41, Ttc5, Ttc9c, Ttf1, Tti2, Ttll1, Ttll11, Ttll4, Ttll9, Ttyh2, Tuba1a, Tuba1b, Tuba4a, Tubb2a, Tubb5, Tubb6,
Tubd1, Tube1, Tubg1, Tubg2, Tubgcp3, Tubgcp6, Tufm, Tulp3, Tulp4, Tusc2, Tusc3, Tut1, Tut4, Tut7, Tvp23b, Twf2, Txlna, Txlng, Txn2, Txndc11, Txndc17, Txndc9, Txnip, Txnl4a, Txnl4b,
Txnrd2, Tyms, Tyw1, Tyw2, Tyw3, U2af1, U2af1l4, U2surp, Uap1l1, Uba2, Uba5, Uba52, Uba6, Ubac2, Ubald1, Ubap1, Ubap2, Ubb, Ubc, Ube2a, Ube2c, Ube2d2a, Ube2d3, Ube2e2, Ube2g1,
Ube2g2, Ube2j2, Ube2k, Ube2l3, Ube2n, Ube2o, Ube2q1, Ube2r2, Ube2s, Ube2t, Ube2v2, Ube2w, Ube2z, Ube3a, Ube3c, Ube3d, Ube4a, Ubfd1, Ubl3, Ubl4a, Ubn2, Ubox5, Ubqln1, Ubqln4, Ubr1,
Ubr4, Ubr5, Ubr7, Ubxn1, Ubxn10, Ubxn2a, Ubxn4, Ubxn6, Ubxn7, Ubxn8, Uchl1, Uchl3, Uchl5, Uck1, Ucp2, Uevld, Ufd1, Ufl1, Ufsp2, Uggt1, Uggt2, Ugp2, Uhrf1, Ulk2, Ulk4,
Umps, Unc13b, Unc13d, Unc45b, Unc50, Unc93b1, Ung, Upf2, Upf3a, Upk3a, Upk3bl, Upp2, Uqcc1, Uqcc2, Uqcc4, Uqcc6, Uqcr10, Uqcrc1, Uqcrc2, Uqcrfs1, Uqcrh, Urb2, Urod, Uros, Use1,
Usf1, Usf2, Ush1c, Usp1, Usp10, Usp12, Usp14, Usp16, Usp18, Usp2, Usp20, Usp22, Usp28, Usp29, Usp3, Usp30, Usp31, Usp32, Usp36, Usp39, Usp4, Usp42, Usp5, Usp53, Usp6nl,
Usp8, Usp9x, Uspl1, Ust, Utp14b, Utp15, Utp20, Utp3, Utp4, Uvrag, Uvssa, Uxs1, Vac14, Vamp1, Vamp2, Vamp3, Vamp4, Vapa, Vars1, Vasp, Vat1, Vav1, Vcf2, Vcpip1, Vcpkmt,
Vdac1, Vdac2, Vdac3, Vdr, Vegfa, Vegfc, Veph1, Vgf, Vipas39, Vkorc1, Vkorc1l1, Vma12, Vma21, Vmac, Vmn1r4, Vmp1, Vpreb1a, Vps11, Vps13b, Vps13d, Vps25, Vps26a, Vps26b, Vps26c, Vps28,
Vps33a, Vps35, Vps37b, Vps39, Vps45, Vps4a, Vps4b, Vps50, Vps51, Vps52, Vps8, Vps9d1, Vta1, Vti1b, Vwa8, Vwc2, Wars1, Wars2, Wasf1, Wasf2, Washc2, Washc4, Wbp11, Wbp1l, Wbp4,
Wdfy1, Wdfy2, Wdfy3, Wdhd1, Wdr11, Wdr12, Wdr13, Wdr18, Wdr24, Wdr25, Wdr31, Wdr33, Wdr36, Wdr38, Wdr4, Wdr41, Wdr43, Wdr45b, Wdr46, Wdr47, Wdr48, Wdr5, Wdr53, Wdr59, Wdr5b,
Wdr62, Wdr70, Wdr73, Wdr74, Wdr76, Wdr77, Wdr82, Wdr90, Wdsub1, Wdtc1, Wee1, Wfdc10, Wfdc2, Wfdc3, Whr1, Whrn, Wipf2, Wipi1, Wipi2, Wiz, Wnt10a, Wnt3a, Wnt5a, Wnt7b, Wrap53,
Wscd1, Wtap, Wwc2, Wwox, Wwp1, Xab2, Xaf1, Xbp1, Xkr4, Xkr5, Xkr8, Xpnpep1, Xpnpep3, Xpo1, Xpo4, Xpo6, Xpo7, Xpot, Xrcc1, Xrcc2, Xrcc3, Xrcc5, Xrcc6, Xrn1, Xrn2,
Xtbd1, Xylb, Yap1, Yars1, Yars2, Ybx2, Yeats2, Yeats4, Yes1, Yif1a, Yif1b, Yipf2, Yipf3, Yipf4, Yipf5, Yjefn3, Yju2, Yju2b, Ylpm1, Ypel5, Ythdf1, Ythdf2, Ywhae, Ywhag, Ywhah,
Ywhaq, Ywhaz, Yy1, Yy2, Zbbx, Zbed4, Zbed6, Zbtb1, Zbtb11, Zbtb17, Zbtb25, Zbtb26, Zbtb32, Zbtb37, Zbtb38, Zbtb4, Zbtb40, Zbtb44, Zbtb45, Zbtb49, Zbtb5, Zbtb6, Zbtb7b, Zbtb9, Zc3h10,
Zc3h11a, Zc3h12a, Zc3h13, Zc3h14, Zc3h15, Zc3h18, Zc3h3, Zc3h4, Zc3h6, Zc3h7a, Zc3h8, Zc3hc1, Zcchc10, Zcchc17, Zcchc2, Zcchc9, Zcrb1, Zcwpw1, Zdhhc18, Zdhhc2, Zdhhc20, Zdhhc21, Zdhhc23, Zdhhc3, Zdhhc4,
Zdhhc5, Zdhhc7, Zeb1, Zer1, Zfand1, Zfand2a, Zfand3, Zfas1, Zfat, Zfc3h1, Zfp1, Zfp1008, Zfp106, Zfp109, Zfp11, Zfp111, Zfp114, Zfp119a, Zfp12, Zfp141, Zfp142, Zfp143, Zfp146, Zfp169, Zfp174,
Zfp184, Zfp202, Zfp207, Zfp229, Zfp235, Zfp24, Zfp251, Zfp263, Zfp276, Zfp28, Zfp280d, Zfp287, Zfp292, Zfp296, Zfp322a, Zfp329, Zfp335, Zfp341, Zfp35, Zfp365, Zfp367, Zfp369, Zfp36l2, Zfp384, Zfp395,
Zfp410, Zfp414, Zfp420, Zfp438, Zfp444, Zfp451, Zfp459, Zfp507, Zfp512, Zfp512b, Zfp513, Zfp518a, Zfp521, Zfp553, Zfp560, Zfp563, Zfp574, Zfp597, Zfp598, Zfp60, Zfp606, Zfp609, Zfp622, Zfp628, Zfp637,
Zfp638, Zfp639, Zfp646, Zfp65, Zfp655, Zfp661, Zfp664, Zfp667, Zfp668, Zfp672, Zfp68, Zfp688, Zfp696, Zfp710, Zfp715, Zfp719, Zfp738, Zfp740, Zfp747, Zfp747l1, Zfp763, Zfp770, Zfp771, Zfp777, Zfp786,
Zfp799, Zfp808, Zfp809, Zfp819, Zfp82, Zfp825, Zfp827, Zfp84, Zfp846, Zfp850, Zfp865, Zfp866, Zfp868, Zfp87, Zfp90, Zfp91, Zfp936, Zfp950, Zfp958, Zfp959, Zfp961, Zfp963, Zfp975, Zfp981, Zfp985,
Zfpl1, Zfr2, Zfyve1, Zfyve16, Zfyve21, Zfyve27, Zgrf1, Zhx1, Zim1, Zkscan1, Zkscan8, Zmat2, Zmat3, Zmat5, Zmym1, Zmym2, Zmym4, Zmym5, Zmym6, Zmynd10, Zmynd11, Zmynd12, Zmynd19, Zmynd8, Znfx1,
Zng1, Znhit1, Znrd2, Znrf3, Zpbp, Zpbp2, Zranb1, Zranb2, Zranb3, Zscan12, Zscan22, Zscan25, Zswim2, Zswim6, Zw10, Zwilch, Zyx, Zzef1, Zzz3

Transcription factor: Kat8 (K(lysine) acetyltransferase 8)
